RBAK (Homo sapiens): relations recorded in curated interaction databases

RBAK interacts with ADARB2 (HPRD) [PMID 17000644]; ALDH18A1 (HPRD) [PMID 17000644]; APOBEC3C (BioGRID) [PMID 33961781]; AQP1 (IntAct/BioGRID) [PMID 32296183]; AR (HPRD) [PMID 14664718]; ARID5B (HPRD) [PMID 17000644]; BCKDK (HPRD) [PMID 17000644]; BYSL (IntAct/BioGRID) [PMID 32296183]; CARD9 (IntAct/BioGRID) [PMID 32296183]; CBX1 (BioGRID) [PMID 35271311]; CBX3 (BioGRID) [PMID 34079125]; CENPV (HPRD) [PMID 17000644]; CHD2 (HPRD) [PMID 17000644]; CIB3 (IntAct/BioGRID) [PMID 32296183]; CRACR2A (IntAct/BioGRID) [PMID 32296183]; CUL3 (BioGRID) [PMID 35563538]; CYP24A1 (BioGRID) [PMID 33961781]; EFEMP2 (IntAct/BioGRID) [PMID 32296183]; EIF1AD (IntAct/BioGRID) [PMID 32296183]; FAM120C (HPRD) [PMID 17000644]; FGF12 (IntAct/BioGRID) [PMID 32296183]; GAS8 (IntAct/BioGRID) [PMID 32296183]; H3-3A (BioGRID) [PMID 36089195]; H3-3B (BioGRID) [PMID 36089195]; HNF4A (BIND) [PMID 14988562].
RBAK interacts with HSF1 (BioGRID) [PMID 36339263]; INO80B (HPRD) [PMID 17000644]; KLHL11 (BioGRID) [PMID 33961781]; L3MBTL2 (IntAct/BioGRID) [PMID 32296183]; LMO4 (IntAct/BioGRID) [PMID 32296183]; LNX1 (IntAct/BioGRID) [PMID 32296183]; LTBP2 (BioGRID) [PMID 33961781]; MAGOHB (IntAct/BioGRID) [PMID 32296183]; MECP2 (IntAct/BioGRID) [PMID 28514442, 33961781]; NDEL1 (IntAct) [PMID 31413325]; NEK6 (IntAct/BioGRID) [PMID 32296183]; NOTCH2 (BioGRID) [PMID 33961781]; OGT (HPRD) [PMID 17000644]; PARP12 (HPRD) [PMID 17000644]; PPP1R10 (HPRD) [PMID 17000644]; PRKG1 (IntAct/BioGRID) [PMID 32296183]; PRKN (BioGRID) [PMID 35256949]; PRPF31 (IntAct/BioGRID) [PMID 32296183]; RB1 (BioGRID/HPRD) [PMID 10702291]; RGS3 (IntAct/BioGRID) [PMID 28514442, 33961781]; RNF4 (BioGRID) [PMID 29180619]; RPL13A (BioGRID) [PMID 33961781]; RPL27A (BioGRID) [PMID 33961781]; RREB1 (HPRD) [PMID 17000644]; RSBN1 (HPRD) [PMID 17000644].
RBAK interacts with SCNM1 (IntAct/BioGRID) [PMID 32296183]; SLC25A10 (IntAct/BioGRID) [PMID 32296183]; SMARCAD1 (BioGRID) [PMID 21549307]; SPTBN1 (HPRD) [PMID 17000644]; SUMO1 (IntAct/HPRD) [PMID 17000644]; TCAF1 (IntAct/BioGRID) [PMID 32296183]; TLR6 (HPRD) [PMID 17000644]; TNS2 (IntAct/BioGRID) [PMID 32296183]; TRIM25 (BioGRID) [PMID 29117863]; TRIM28 (BioGRID) [PMID 33961781, 35271311]; TRIM41 (IntAct/BioGRID) [PMID 32296183]; TSGA10 (IntAct/BioGRID) [PMID 32296183]; TXK (IntAct/BioGRID) [PMID 32296183]; WDR33 (HPRD) [PMID 17000644]; WEE1 (BioGRID) [PMID 35271311]; ZMYND11 (HPRD) [PMID 17000644]; ZNF121 (IntAct/BioGRID) [PMID 32296183]; ZNF169 (IntAct/BioGRID) [PMID 28514442, 33961781]; ZNF174 (HPRD) [PMID 17000644]; ZNF317 (HPRD) [PMID 17000644]; ZNF324B (IntAct/BioGRID) [PMID 28514442, 33961781]; ZNF330 (IntAct/BioGRID) [PMID 32296183]; ZNF460 (BioGRID) [PMID 33961781]; ZNF467 (BioGRID) [PMID 33961781]; ZNF550 (IntAct/BioGRID) [PMID 28514442, 33961781].
RBAK interacts with ZNF592 (HPRD) [PMID 17000644]; ZNF648 (IntAct/BioGRID) [PMID 32296183]; ZNF687 (HPRD) [PMID 17000644]; ZNF707 (IntAct/BioGRID) [PMID 26186194, 28514442, 33961781]; ZNF74 (BioGRID) [PMID 33961781]; ZNF768 (HPRD) [PMID 17000644]; ZNF777 (BioGRID) [PMID 33961781]; ZNF785 (IntAct/BioGRID) [PMID 28514442, 33961781]; ZSCAN12 (HPRD) [PMID 17000644].